# detoxification of cobalt ion

Organism: Arabidopsis thaliana
Source: Gene Ontology annotations
Aspect: biological process
Evidence codes: IMP mutant phenotype

Any process that reduces or removes the toxicity of cobalt ion (Co2+). These include transport of cobalt away from sensitive areas and to compartments or complexes whose purpose is sequestration of cobalt ion.

Genes annotated directly (1):
- IREG2 (iron regulated 2): acts upstream of or within, IMP PMID:19861554

Identifier: GO:0010299
Parent terms: is a detoxification of inorganic compound; part of response to cobalt ion
